Organism: Homo sapiens
Source: ENCORI (starBase), predicted sites supported by Argonaute CLIP-seq

Targets (398):
AC093512.2, ADAM15, ADAM9, ADIPOR2, ADISSP, ADRB1, AFAP1, AFDN, AFF4, AGAP3, AGO2, AGPAT3, AKT2, AL136295.5, AL445685.3, ALDOA, AP1M2, AP3B1, APEX2, APH1A, APOBEC3C, ARF3, ARHGAP39, ARHGDIA, ASB1,
ASTN2, ATXN2L, B4GALT3, BACE2, BAHCC1, BCL2L2-PABPN1, BCL7A, BCL9L, BET1L, BHLHE40, BICD2, BIRC5, BMF, BMPR2, BTRC, C1orf210, C22orf39, CALCOCO1, CAMTA2, CAPN1, CARD10, CARD19, CARHSP1, CARM1, CASP9,
CASZ1, CBX6, CCDC106, CDC7, CDCA5, CDH5, CDK18, CHRAC1, CHST3, CLCN7, CPLX1, CREB3L2, CRTC1, CRTC3, CS, CSDE1, CSK, CSNK1E, CTBP1, CTSB, CUL3, CXCL5, CYB5B, CYTH1, DAP,
DAZAP2, DCBLD2, DCLRE1B, DDA1, DDX17, DDX20, DDX54, DENND10, DGKD, DKK3, DLX2, DMPK, DMRTA2, DMWD, DNM2, DYNC1LI2, DYRK1A, EEF2, EEIG1, EFR3A, EGFL7, EHD1, EIF1, EIF4G1, EIF4H,
ELL, ELOVL5, ENG, EPDR1, EPN1, ERAP1, ERGIC1, ERGIC3, FAF1, FAIM2, FAM131A, FAM20B, FANCA, FBRS, FBXL19, FHIP2A, FIS1, FKBP1A, FOSL2, FOXK1, FOXK2, FOXP4, FRAT1, FSTL4, FZD1,
G3BP1, GABARAPL1, GDI1, GET1, GET4, GIMAP1-GIMAP5, GIMAP5, GLI3, GNL3L, GNS, GOLM1, GOSR2, GRAMD4, GRB10, GRB2, GRIA4, GTF2E2, GTSE1, HAGHL, HAUS5, HEBP1, HECTD4, HIF1AN, HIRA, HMBOX1,
HOXA3, HOXC8, HS6ST1, HSPB6, IFITM2, IFITM3, IGF1R, IGF2BP1, INO80E, INSR, IP6K1, IQGAP1, IQGAP3, IRF4, IRF9, ISCA1, IST1, ITSN1, JAG2, JPH3, JUND, KCNC4, KCTD2, KDELR1, KDELR2,
KIF11, KMT5A, KPNA6, LAPTM5, LARP1, LGALS3BP, LMBR1, LRATD2, LRRC8A, LSM12, LYPD3, LZTS3, MAFG, MAL2, MAP3K4, MAPK8IP2, MAPKAP1, MED16, MED22, MEN1, MEPCE, MEST, MIDEAS, MLLT1, MMP14,
MMRN2, MOB1A, MOB3A, MPI, MRAS, MTX3, MXD1, N4BP1, NAA60, NAV2, NDEL1, NEBL, NFIB, NFIX, NPPA, NREP, NSD2, NSMF, OAZ2, OSBP2, OSBPL2, OTUB1, OTUD7B, OTULIN, PABPN1,
PACS1, PAQR3, PATZ1, PBX3, PCTP, PDAP1, PDE4D, PDIK1L, PDLIM5, PDZD8, PEAK1, PEDS1, PEG10, PHETA1, PHF14, PIGM, PIK3C2B, PIP4K2B, PITPNB, PKDCC, PKN2, PKP4, PLBD2, PNN, POM121,
PPM1G, PPP1R14B, PPP1R3B, PPP2R2A, PPP2R5C, PPP4R3B, PPP5C, PRKCA, PRKCI, PRLR, PRXL2C, PSMF1, PTBP1, PTCD3, PTPRF, R3HDM4, RAB14, RAB35, RAB3D, RABL6, RALGAPB, RCC2, RCOR3, RERE, RHBDD2,
RIC8A, RIMS4, RIN2, RMI2, RNASEK, RNASEK-C17orf49, RNF122, RNF41, RNF44, ROBO4, RUSF1, SCAMP4, SCARB1, SEC14L1, SEC16A, SEC61A1, SEMA6C, SERTAD2, SERTAD3, SESN1, SETD7, SFT2D3, SH2B3, SH3PXD2B, SHC1,
SLC19A1, SLC22A23, SLC25A1, SLC25A36, SLC30A6, SLC35E2B, SLC38A2, SLC39A9, SLC66A2, SLC6A1, SLC6A9, SLC7A1, SLC7A5, SLC7A8, SMG6, SMPD4, SNRPB, SORT1, SOX12, SOX13, SOX4, SPINT2, SPIRE1, SPTLC2, ST7,
STAT5B, STC2, STX16, SUMO3, SUN1, SYN1, SYNGR2, TAB1, TBC1D10B, TDRP, TEAD1, TEFM, TENT5A, TEX261, TGFBRAP1, TGOLN2, THY1, TIMM13, TM4SF18, TM9SF4, TMEM127, TMEM181, TMEM184B, TMEM248, TMEM51,
TMPPE, TMUB1, TNFRSF1B, TNNT2, TNRC6B, TOB2, TOR2A, TOR4A, TP53INP1, TP53INP2, TPP1, TSSK6, TTYH3, TULP3, TXNDC12, UBE2I, UBE2W, UBE2Z, UBN2, UBQLN4, ULK1, UNC45A, URGCP, UVSSA, VANGL2,
VGLL4, VKORC1L1, VPS13A, WDR12, WDR5, WIPI2, XPR1, YAP1, ZBED6, ZBTB34, ZBTB47, ZBTB7B, ZC3H11A, ZNF282, ZNF512B, ZNF532, ZNF607, ZNF714, ZNF74, ZNF747, ZNRF3, ZSWIM5, ZYX

microRNA: hsa-miR-151a-5p
